ear
Homo sapiens, TISSUES (Jensen lab), knowledge channel; confidence from 1 to 5

The organ of hearing.

Identifier: BTO:0000368
Parent terms: is a sense organ; part of head
Child terms with annotated genes: inner ear (11); parotid gland (6)
Aspect: BrendaTissueOBO

Genes annotated directly: confidence 4, UniProtKB-RC (17):
- BPIFA2 (BPI fold containing family A member 2)
- CHRNA10 (cholinergic receptor nicotinic alpha 10 subunit)
- COCH (cochlin)
- CST5 (cystatin D)
- GSDME (gasdermin E)
- HTN1 (histatin 1)
- HTN3 (histatin 3)
- KCTD12 (potassium channel tetramerization domain containing 12)
- OTOR (otoraplin)
- SKP1 (S-phase kinase associated protein 1)
- SLC26A5 (solute carrier family 26 member 5)
- SLC44A2 (solute carrier family 44 member 2 (CTL2 blood group))
- SLPI (secretory leukocyte peptidase inhibitor)
- SPRR3 (small proline rich protein 3)
- TMC2 (transmembrane channel like 2)
- TRIOBP (TRIO and F-actin binding protein)
- ZNF354A (zinc finger protein 354A)
